GO term: iron import into the mitochondrion
Species: Homo sapiens
Database: Gene Ontology annotations
Description: The process in which iron is transported from the cytosol into the mitochondrial matrix.
Identifier: GO:0048250
Synonyms: mitochondrial iron cation transmembrane transport; mitochondrial iron transport
Parent terms: is a iron ion transmembrane transport
Aspect: biological process
Evidence codes: IBA biological aspect of ancestor; IEA electronic annotation; IMP mutant phenotype

Genes annotated directly (2):
- SLC25A28 (solute carrier family 25 member 28): involved in, IBA
- SLC25A37 (solute carrier family 25 member 37): involved in, IMP PMID:35513392; IBA; IEA
